Gene list: INTEGUMENTARY SYSTEM DISEASE
Species: Homo sapiens
Database: Enrichr library Jensen DISEASES Curated 2025
Set type: genes associated with a disease
Resource: http://diseases.jensenlab.org/

Genes (247):
HLA-DQA1, ATP7A, SNAP29, LAMA1, KLRK1, DSP, ATP6AP2, MYOF, SMARCAD1, HLA-C, HSPA1B, SNRPE, TUFT1, CTNNB1, DKC1, HLA-DRB5, HLA-B, EDNRA, KRT5, FLG, HLA-DQA2, DPH2, ITGB4, CYP4F22, CYLD,
LTA, ACTA2, IL12B, DST, POMP, TSBP1, F12, KRT71, CTC1, NRAS, ATP6V1E1, TLR1, TAT, CRIPT, LPAR6, CST3, APCS, RSPO1, ALOX12B, GSTM1, MICA, TERT, KNG1, NLRP1, PLEC,
ZPR1, KRT14, LAMC2, TRAF3IP2, GJB3, SOX18, ATP6V0A2, ITGA6, DSC3, RPL21, ATP6AP1, KRT74, FOXN1, CERS3, DSG1, TRAF1, ITGA3, APOA1, PIK3CA, HLA-DQB1, PERP, IL31RA, MBTPS2, EFEMP2, ADGRE2,
LAMA3, RBM28, KRT81, SERPINA1, TRPM4, IL1B, ERCC6, PTPN22, DCAF17, KRT16, FBLN5, KRT6A, C3orf52, ABCA12, ANGPT1, WRAP53, JUP, LSS, ALOXE3, SLURP1, IKBKG, HLA-DPB1, UVSSA, AIRE, HLA-DMB,
IKZF4, VPS33B, IL13, USB1, SPINK5, ODC1, ARHGAP36, BRAF, GJB6, DCLRE1B, ATP2C1, CAST, LGALS7, IL1RN, SERPING1, TEK, LAMB3, SASH1, KRT25, MYO5A, MTHFR, ICOS, RECQL4, KRT9, GSN,
KLHL24, KRT4, TRPV3, PMS2, KRT6B, HLA-DRB1, OSMR, FERMT1, ACTG1, ABCB6, PHF6, FZD6, WNT10A, KRT6C, HLA-A, CYP27B1, COL17A1, KRT13, ATP2A2, ULBP3, RSPO4, ST14, FGFR2, CCL2, NOP10,
POFUT1, IL23R, TGM5, IFNG, APOA4, ANAPC1, KRT10, AHSG, CLEC16A, C3, GJA1, CD151, APOE, PYCR1, MIF, CA12, KRAS, ALDH18A1, TGM1, AQP5, CARD11, POC1A, NIPAL4, SH3BP2, IL2,
C9, SNAI2, DSG4, KIT, HS3ST6, IL2RA, RTEL1, ERBB3, LIPH, POGLUT1, RAB27A, EXPH5, NOTCH4, ANTXR1, KANK2, NOS3, ERCC8, CTSC, KDSR, DPH1, HR, PSENEN, KRT86, ELN, HRAS,
ACTB, STX17, IL4, AR, CASP14, ACD, EPS8L3, IL16, PARN, SERPINB7, MLPH, CARD14, SMARCA2, HLA-DRA, SMARCB1, FGFR3, BTNL2, NHP2, GJB2, HLA-DQB2, LTBP4, PNPLA1, KRT83, TNF, KRT1,
PRDX5, APCDD1, COL7A1, CDH3, NCSTN, CTLA4, RHBDF2, LIPN, KRT85, PSEN1, PLG, GJB4, INS, ENOSF1, TINF2, RAET1L, CDSN, AAGAB, DNA2, KRT17, ATP6V1A, TYMS
